catecholamine uptake
Homo sapiens, Harmonizome dataset GO Biological Process Annotations 2025

The directed movement of catecholamine into a cell. (Gene Ontology, GO_0090493)

Link: http://amigo.geneontology.org/amigo/term/GO:0090493
Set type: biological process
Association: gene-biological process associations from curated gene annotations
Measurement: association by literature curation

Genes (8):
- MAPK15 (mitogen-activated protein kinase 15)
- SLC18A1 (solute carrier family 18 member A1)
- SLC22A1 (solute carrier family 22 member 1)
- SLC22A2 (solute carrier family 22 member 2)
- SLC22A3 (solute carrier family 22 member 3)
- SLC29A4 (solute carrier family 29 member 4)
- SLC6A2 (solute carrier family 6 member 2)
- SLC6A3 (solute carrier family 6 member 3)
